# regulation of phospholipid catabolic process (GO:0060696)

Organism: Danio rerio
Source: FishEnrichr library GO Biological Process GeneRIF Predicted zscore
Set type: genes predicted for the term from their co-expression with genes already linked to it

Genes (96):
akap12b, sox11b, esco2, grhl1, rbp4, ncaph, sdc2, leg1.2, csad, rac1a, sec13, pllp, myh9a, jupa, gspt1l, spns1, tp53, tor1, sox19a, id1, gata6, dvl2, foxa2, elovl7b, epcam,
paics, plrg1, aldh1l1, slc31a1, mthfd1b, foxh1, uhrf1, ctnna1, tm4sf5, dkc1, ttk, ssrp1a, lnx2b, igfbp2a, cdt1, angptl3, plxnb2a.1, tbx16, slc16a7, shbg, ajuba, vgll4l, ccne1, mttp, cat,
ctcf, smad5, tjp3, grhl3, fbl, sall4, agt, gpc4, tdgf1, tmprss4a, mych, snu13b, apoa4b.1, ezh2, gamt, ccnd1, f10, eif4ebp3l, cd2ap, pou5f3, leg1.1, arf1, sox3, dio1, elavl1a,
asb11, cxadr, tjp2b, slc26a2, cldn15lb, sae1, fabp1b.1, foxa3, ddx39ab, elovl2, snai1a, slc16a1b, panx1a, slco1d1, cdh1, cfl1l, tfa, hsd17b4, ftr82, tfr2, met
